Organism: Homo sapiens
Source: Probes & Drugs

Targets (14):
- CA1 (carbonic anhydrase 1): biochemical pActivity 7.05
- CA12 (carbonic anhydrase 12): biochemical pActivity 7.38
- CA13 (carbonic anhydrase 13): biochemical pActivity 7.75
- CA14 (carbonic anhydrase 14): biochemical pActivity 7.36
- CA2 (carbonic anhydrase 2): biochemical pActivity 7.51
- CA4 (carbonic anhydrase 4): biochemical pActivity 5.12
- CA5A (carbonic anhydrase 5A): biochemical pActivity 7.22
- CA5B (carbonic anhydrase 5B): biochemical pActivity 7.33
- CA6 (carbonic anhydrase 6): biochemical pActivity 7.82
- CA7 (carbonic anhydrase 7): biochemical pActivity 8.54
- CA9 (carbonic anhydrase 9): biochemical pActivity 7.53
- DRD2 (dopamine receptor D2): biochemical pActivity 5.29
- DRD3 (dopamine receptor D3): cellular pActivity 5.24
- DRD4 (dopamine receptor D4): binding agent, antagonist; biochemical pActivity 8.9; cellular pActivity 8.14

Compound: SONEPIPRAZOLE
